Organism: Homo sapiens
Source: Harmonizome dataset Pathway Commons Protein-Protein Interactions
Set type: interacting protein
Association: protein-protein associations from low-throughput or high-throughput protein-protein interaction data
Measurement: association by data aggregation

Genes (3):
ELAVL1 APP HSPA5

Gene list: DMKN
dermokine. This gene is upregulated in inflammatory diseases, and it was first observed as expressed in the differentiated layers of skin. The most interesting aspect of this gene is the differential use of promoters and terminators to generate isoforms with unique cellular distributions and domain components. Alternatively spliced transcript variants encoding different isoforms have been identified for this gene. [provided by RefSeq, Jun 2010] (NCBI Entrez Gene Database, 93099)
Link: http://www.ncbi.nlm.nih.gov/gene/93099
